ICD10:E66
Homo sapiens, DISEASES (Jensen lab), knowledge channel; confidence from 1 to 5

Genes annotated directly: confidence 4, UniProtKB-KW (66):
- ADCY3 (adenylate cyclase 3)
- ADIPOQ (adiponectin, C1Q and collagen domain containing)
- ADRB3 (adrenoceptor beta 3)
- AFF4 (ALF transcription elongation factor 4)
- AGRP (agouti related neuropeptide)
- ALMS1 (ALMS1 centrosome and basal body associated protein)
- ARL6 (ARF like GTPase 6)
- ASIP (agouti signaling protein)
- BBIP1 (BBSome interacting protein 1)
- BBS1 (Bardet-Biedl syndrome 1)
- BBS10 (Bardet-Biedl syndrome 10)
- BBS12 (Bardet-Biedl syndrome 12)
- BBS2 (Bardet-Biedl syndrome 2)
- BBS4 (Bardet-Biedl syndrome 4)
- BBS5 (Bardet-Biedl syndrome 5)
- BBS7 (Bardet-Biedl syndrome 7)
- BBS9 (Bardet-Biedl syndrome 9)
- CARTPT (CART prepropeptide)
- CCDC28B (coiled-coil domain containing 28B)
- CELA2A (chymotrypsin like elastase 2A)
- CEP19 (centrosomal protein 19)
- CEP290 (centrosomal protein 290)
- CFAP418 (cilia and flagella associated protein 418)
- CNR1 (cannabinoid receptor 1)
- CPE (carboxypeptidase E)
- DYRK1B (dual specificity tyrosine phosphorylation regulated kinase 1B)
- EIF2S3 (eukaryotic translation initiation factor 2 subunit gamma)
- ENPP1 (ectonucleotide pyrophosphatase/phosphodiesterase 1)
- ENPP2 (ectonucleotide pyrophosphatase/phosphodiesterase 2)
- FTO (FTO alpha-ketoglutarate dependent dioxygenase)
- GNAS (GNAS complex locus)
- HDAC8 (histone deacetylase 8)
- IFT172 (intraflagellar transport 172)
- IFT27 (intraflagellar transport 27)
- IFT74 (intraflagellar transport 74)
- INPP5E (inositol polyphosphate-5-phosphatase E)
- KIDINS220 (kinase D interacting substrate 220)
- KIF7 (kinesin family member 7)
- LAS1L (LAS1 like ribosome biogenesis factor)
- LEP (leptin)
- LEPR (leptin receptor)
- LIPE (lipase E, hormone sensitive type)
- LZTFL1 (leucine zipper transcription factor like 1)
- MAGEL2 (MAGE family member L2)
- MC4R (melanocortin 4 receptor)
- MKKS (MKKS centrosomal shuttling protein)
- MKS1 (MKS transition zone complex subunit 1)
- MRAP2 (melanocortin 2 receptor accessory protein 2)
- NR0B2 (nuclear receptor subfamily 0 group B member 2)
- NTRK2 (neurotrophic receptor tyrosine kinase 2)
- PCSK1 (proprotein convertase subtilisin/kexin type 1)
- PNPLA3 (patatin like domain 3, 1-acylglycerol-3-phosphate O-acyltransferase)
- POMC (proopiomelanocortin)
- PPARG (peroxisome proliferator activated receptor gamma)
- RETN (resistin)
- SDCCAG8 (SHH signaling and ciliogenesis regulator SDCCAG8)
- SLC6A14 (solute carrier family 6 member 14)
- TMEM67 (transmembrane protein 67)
- TRIM32 (tripartite motif containing 32)
- TTC21B (tetratricopeptide repeat domain 21B)
- TTC8 (tetratricopeptide repeat domain 8)
- TUB (TUB bipartite transcription factor)
- UCP1 (uncoupling protein 1)
- UCP3 (uncoupling protein 3)
- VPS13B (vacuolar protein sorting 13 homolog B)
- WDPCP (WD repeat containing planar cell polarity effector)
